positive regulation of blood coagulation
Homo sapiens, Harmonizome dataset GO Biological Process Annotations 2025

Any process that activates or increases the frequency, rate or extent of blood coagulation. (Gene Ontology, GO_0030194)

Link: http://amigo.geneontology.org/amigo/term/GO:0030194
Set type: biological process
Association: gene-biological process associations from curated gene annotations
Measurement: association by literature curation

Genes (21):
ANO6 APOH EMILIN1 EMILIN2 ENPP4 F12 F2R F3 HPSE PLAT PLAU PLG SERPINE1 SERPINF2 SLC48A1 ST3GAL4 THBD THBS1 TTF2 USF1 VTN
